Gene set: aromatic amino acid family catabolic process (GO:0009074)
Species: Danio rerio
Database: FishEnrichr library GO Biological Process 2018
Set type: genes annotated to a Gene Ontology biological process

Genes (9):
gstz1, hgd, hpda, hpdb, hpdl, qdpra, qdprb.1, qdprb.2, qdprb.4
